microRNA set: cell junction (GO:0030054)
Species: Homo sapiens
Database: miEAA, GO Annotations indirect mature

microRNAs (1598):
hsa-miR-4300, hsa-miR-548ab, hsa-miR-4251, hsa-miR-412-3p, hsa-miR-6086, hsa-miR-527, hsa-miR-518f-5p, hsa-miR-3194-3p, hsa-miR-182-5p, hsa-miR-1299, hsa-miR-603, hsa-miR-6883-3p, hsa-miR-1229-3p, hsa-miR-15b-3p, hsa-miR-7158-3p, hsa-miR-3616-5p, hsa-miR-425-5p, hsa-miR-143-5p, hsa-miR-1292-5p, hsa-miR-361-3p, hsa-miR-1293, hsa-miR-769-5p, hsa-miR-6731-5p, hsa-miR-4653-3p, hsa-miR-513a-5p,
hsa-miR-199a-5p, hsa-miR-4779, hsa-miR-326, hsa-miR-6759-3p, hsa-miR-216b-5p, hsa-miR-372-3p, hsa-miR-6825-5p, hsa-miR-6766-5p, hsa-miR-4326, hsa-miR-4323, hsa-miR-1343-5p, hsa-miR-548bb-5p, hsa-miR-200c-5p, hsa-miR-6829-3p, hsa-miR-301a-3p, hsa-miR-3977, hsa-miR-6733-5p, hsa-miR-3174, hsa-miR-4478, hsa-miR-4760-3p, hsa-miR-4802-5p, hsa-miR-4752, hsa-miR-6797-5p, hsa-miR-4498, hsa-miR-383-3p,
hsa-miR-3166, hsa-miR-6768-3p, hsa-miR-7-1-3p, hsa-miR-6857-3p, hsa-miR-92a-1-5p, hsa-miR-6500-3p, hsa-miR-411-3p, hsa-miR-3913-3p, hsa-miR-6810-5p, hsa-miR-876-5p, hsa-miR-498-5p, hsa-miR-4685-3p, hsa-miR-551b-5p, hsa-miR-6808-5p, hsa-miR-4438, hsa-miR-548au-5p, hsa-miR-6814-5p, hsa-miR-484, hsa-miR-4668-5p, hsa-miR-5194, hsa-miR-4311, hsa-miR-3666, hsa-miR-433-3p, hsa-miR-4293, hsa-miR-4747-5p,
hsa-miR-7515, hsa-miR-6074, hsa-miR-497-5p, hsa-miR-637, hsa-miR-6796-3p, hsa-miR-4452, hsa-miR-545-5p, hsa-miR-202-3p, hsa-miR-1247-3p, hsa-miR-4483, hsa-miR-620, hsa-miR-1224-3p, hsa-miR-372-5p, hsa-miR-1249-5p, hsa-miR-6835-5p, hsa-miR-6782-5p, hsa-miR-520f-3p, hsa-miR-653-3p, hsa-miR-374b-5p, hsa-miR-505-3p, hsa-miR-124-5p, hsa-miR-6846-5p, hsa-miR-302d-5p, hsa-miR-6890-5p, hsa-miR-34c-3p,
hsa-miR-214-5p, hsa-miR-4668-3p, hsa-miR-5697, hsa-miR-6876-3p, hsa-miR-33a-3p, hsa-miR-6783-3p, hsa-miR-99a-5p, hsa-miR-3074-5p, hsa-miR-128-3p, hsa-miR-1587, hsa-miR-640, hsa-miR-1233-3p, hsa-miR-183-5p, hsa-miR-4436b-3p, hsa-miR-1238-5p, hsa-miR-365a-3p, hsa-miR-5693, hsa-miR-3178, hsa-miR-6893-5p, hsa-miR-142-5p, hsa-miR-1245a, hsa-miR-130a-3p, hsa-miR-330-3p, hsa-miR-320d, hsa-miR-4742-5p,
hsa-miR-134-5p, hsa-miR-5700, hsa-miR-580-3p, hsa-miR-6721-5p, hsa-miR-5196-5p, hsa-miR-6848-3p, hsa-miR-181c-5p, hsa-miR-548l, hsa-miR-4472, hsa-miR-3688-3p, hsa-miR-548an, hsa-miR-3614-5p, hsa-miR-6775-3p, hsa-miR-5588-3p, hsa-miR-506-3p, hsa-miR-519b-3p, hsa-miR-4800-5p, hsa-miR-92a-3p, hsa-miR-3613-5p, hsa-miR-6769a-5p, hsa-miR-219b-3p, hsa-miR-7151-3p, hsa-miR-3976, hsa-miR-6124, hsa-let-7b-5p,
hsa-miR-6779-3p, hsa-miR-1908-3p, hsa-miR-370-3p, hsa-miR-4802-3p, hsa-miR-29b-2-5p, hsa-miR-4753-5p, hsa-miR-4728-3p, hsa-miR-6855-5p, hsa-miR-550a-3-5p, hsa-miR-7152-5p, hsa-miR-3692-3p, hsa-miR-3155a, hsa-miR-20b-3p, hsa-miR-6780b-5p, hsa-miR-548ai, hsa-miR-6819-5p, hsa-miR-3909, hsa-miR-2467-5p, hsa-miR-3145-5p, hsa-miR-6838-5p, hsa-miR-1260b, hsa-miR-548as-3p, hsa-miR-4305, hsa-miR-548am-5p, hsa-miR-516b-3p,
hsa-miR-138-5p, hsa-miR-507, hsa-miR-188-5p, hsa-miR-6779-5p, hsa-miR-6815-3p, hsa-miR-4717-5p, hsa-miR-331-3p, hsa-miR-5582-5p, hsa-miR-4468, hsa-miR-6130, hsa-miR-3121-3p, hsa-miR-7153-5p, hsa-miR-875-3p, hsa-miR-6715a-3p, hsa-miR-4725-3p, hsa-miR-495-5p, hsa-miR-663b, hsa-miR-7-5p, hsa-miR-512-3p, hsa-miR-873-3p, hsa-miR-4445-3p, hsa-miR-302d-3p, hsa-miR-5192, hsa-miR-6798-5p, hsa-miR-4745-5p,
hsa-miR-2110, hsa-miR-126-5p, hsa-miR-19b-3p, hsa-miR-3978, hsa-miR-4784, hsa-miR-4313, hsa-miR-4645-3p, hsa-miR-17-3p, hsa-miR-194-3p, hsa-miR-4282, hsa-miR-6077, hsa-miR-6742-5p, hsa-miR-30d-5p, hsa-miR-340-5p, hsa-miR-590-3p, hsa-miR-5001-5p, hsa-miR-20a-5p, hsa-miR-892c-5p, hsa-miR-877-3p, hsa-miR-6864-3p, hsa-miR-6073, hsa-miR-2355-5p, hsa-miR-885-3p, hsa-miR-362-3p, hsa-miR-4714-5p,
hsa-miR-4680-5p, hsa-miR-192-3p, hsa-miR-200c-3p, hsa-miR-607, hsa-miR-2276-3p, hsa-miR-139-3p, hsa-miR-1275, hsa-miR-132-3p, hsa-miR-7154-3p, hsa-miR-4423-5p, hsa-miR-6826-3p, hsa-miR-589-3p, hsa-miR-3136-5p, hsa-miR-4497, hsa-miR-562, hsa-miR-556-3p, hsa-miR-623, hsa-miR-3135b, hsa-miR-573, hsa-miR-1207-3p, hsa-miR-32-3p, hsa-miR-140-3p, hsa-miR-7849-3p, hsa-miR-4796-3p, hsa-miR-6865-5p,
hsa-miR-6726-5p, hsa-miR-6129, hsa-miR-548at-5p, hsa-miR-520c-5p, hsa-miR-4273, hsa-miR-548as-5p, hsa-miR-4709-5p, hsa-miR-6793-3p, hsa-miR-4465, hsa-miR-1915-5p, hsa-miR-363-5p, hsa-miR-130b-3p, hsa-miR-6127, hsa-miR-939-5p, hsa-miR-508-5p, hsa-miR-6770-5p, hsa-miR-4766-5p, hsa-miR-450b-5p, hsa-miR-128-1-5p, hsa-miR-1267, hsa-miR-1250-3p, hsa-miR-3689d, hsa-miR-3202, hsa-miR-3664-3p, hsa-miR-944,
hsa-miR-4653-5p, hsa-miR-4451, hsa-miR-7161-5p, hsa-miR-5688, hsa-miR-4252, hsa-miR-30c-2-3p, hsa-miR-548o-5p, hsa-miR-4446-3p, hsa-miR-523-5p, hsa-miR-218-5p, hsa-miR-6878-3p, hsa-miR-4729, hsa-miR-1281, hsa-miR-7114-3p, hsa-miR-4425, hsa-miR-612, hsa-miR-548f-5p, hsa-miR-4484, hsa-miR-6740-3p, hsa-miR-3182, hsa-miR-4427, hsa-miR-4279, hsa-miR-132-5p, hsa-miR-6756-5p, hsa-miR-1238-3p,
hsa-miR-4686, hsa-miR-7114-5p, hsa-miR-4743-3p, hsa-miR-6788-5p, hsa-miR-6842-5p, hsa-miR-4287, hsa-miR-7111-5p, hsa-miR-652-3p, hsa-miR-630, hsa-miR-7703, hsa-miR-409-3p, hsa-miR-194-5p, hsa-miR-1244, hsa-miR-628-5p, hsa-miR-1913, hsa-miR-7853-5p, hsa-miR-7112-5p, hsa-miR-122-5p, hsa-miR-1185-2-3p, hsa-miR-6076, hsa-miR-504-5p, hsa-miR-4513, hsa-miR-6504-3p, hsa-miR-6812-5p, hsa-miR-802,
hsa-miR-216b-3p, hsa-miR-3650, hsa-miR-378a-5p, hsa-miR-5692c, hsa-miR-574-3p, hsa-miR-107, hsa-miR-4418, hsa-miR-216a-5p, hsa-miR-378g, hsa-miR-450a-2-3p, hsa-miR-548al, hsa-miR-2278, hsa-miR-3942-3p, hsa-miR-382-3p, hsa-miR-149-3p, hsa-miR-6845-5p, hsa-miR-888-3p, hsa-miR-346, hsa-miR-3164, hsa-miR-3147, hsa-miR-1-3p, hsa-miR-371a-3p, hsa-miR-382-5p, hsa-miR-877-5p, hsa-miR-31-5p,
hsa-miR-6873-3p, hsa-miR-421, hsa-miR-1469, hsa-miR-105-5p, hsa-miR-181b-3p, hsa-miR-548av-5p, hsa-miR-301b-3p, hsa-miR-6895-5p, hsa-miR-4793-3p, hsa-miR-15a-5p, hsa-miR-3663-3p, hsa-miR-185-5p, hsa-miR-23b-3p, hsa-miR-4742-3p, hsa-miR-7156-3p, hsa-miR-3148, hsa-miR-6795-3p, hsa-miR-455-3p, hsa-miR-6831-3p, hsa-miR-136-5p, hsa-miR-2054, hsa-miR-4673, hsa-miR-3132, hsa-miR-6880-5p, hsa-miR-3925-5p,
hsa-miR-3615, hsa-miR-6832-3p, hsa-miR-186-5p, hsa-miR-218-2-3p, hsa-miR-449a, hsa-miR-548d-5p, hsa-miR-6827-3p, hsa-miR-4795-5p, hsa-miR-7852-3p, hsa-miR-1911-3p, hsa-miR-3138, hsa-miR-615-5p, hsa-miR-490-3p, hsa-miR-4473, hsa-miR-3689a-3p, hsa-miR-6778-5p, hsa-miR-758-5p, hsa-miR-3689b-3p, hsa-miR-6881-3p, hsa-miR-432-3p, hsa-miR-6717-5p, hsa-miR-4667-5p, hsa-miR-4639-3p, hsa-miR-664b-3p, hsa-miR-3928-3p,
hsa-miR-499a-3p, hsa-miR-8056, hsa-miR-200a-3p, hsa-miR-93-3p, hsa-miR-18a-5p, hsa-miR-342-3p, hsa-miR-574-5p, hsa-miR-3180, hsa-miR-3943, hsa-miR-6781-3p, hsa-miR-23c, hsa-miR-6764-5p, hsa-miR-6720-5p, hsa-miR-144-3p, hsa-miR-1228-5p, hsa-miR-4433a-3p, hsa-miR-215-3p, hsa-miR-5585-3p, hsa-miR-6767-3p, hsa-miR-6865-3p, hsa-miR-28-3p, hsa-miR-8076, hsa-miR-548ae-3p, hsa-miR-302c-3p, hsa-miR-1292-3p,
hsa-miR-5591-5p, hsa-miR-1324, hsa-miR-210-3p, hsa-miR-578, hsa-miR-98-3p, hsa-miR-5698, hsa-miR-888-5p, hsa-miR-4789-3p, hsa-miR-5189-5p, hsa-miR-101-3p, hsa-miR-6840-3p, hsa-miR-548az-3p, hsa-miR-135a-5p, hsa-miR-25-5p, hsa-miR-548p, hsa-miR-219a-5p, hsa-miR-6857-5p, hsa-miR-153-5p, hsa-miR-212-5p, hsa-miR-219b-5p, hsa-miR-642a-5p, hsa-miR-4652-3p, hsa-miR-7162-3p, hsa-miR-432-5p, hsa-miR-155-5p,
hsa-miR-935, hsa-miR-5007-3p, hsa-miR-4329, hsa-miR-5002-3p, hsa-miR-655-3p, hsa-miR-30c-5p, hsa-miR-296-3p, hsa-miR-605-3p, hsa-miR-6879-3p, hsa-miR-1252-5p, hsa-miR-199a-3p, hsa-miR-4283, hsa-miR-3672, hsa-miR-890, hsa-miR-5696, hsa-miR-1202, hsa-miR-3686, hsa-miR-4263, hsa-miR-6516-5p, hsa-miR-582-3p, hsa-miR-26a-2-3p, hsa-miR-33b-3p, hsa-miR-222-3p, hsa-miR-3153, hsa-miR-5694,
hsa-miR-4664-5p, hsa-miR-629-5p, hsa-miR-22-5p, hsa-miR-219a-1-3p, hsa-miR-410-3p, hsa-miR-3652, hsa-miR-514b-3p, hsa-let-7f-5p, hsa-miR-191-5p, hsa-miR-1827, hsa-miR-512-5p, hsa-miR-6512-5p, hsa-miR-4727-5p, hsa-miR-376a-3p, hsa-miR-3918, hsa-miR-495-3p, hsa-miR-548a-3p, hsa-miR-6836-5p, hsa-miR-3135a, hsa-miR-6832-5p, hsa-miR-193b-3p, hsa-miR-4725-5p, hsa-miR-3609, hsa-miR-557, hsa-miR-103a-3p,
hsa-miR-519d-5p, hsa-miR-8060, hsa-miR-125a-5p, hsa-miR-548f-3p, hsa-miR-504-3p, hsa-miR-3152-3p, hsa-let-7b-3p, hsa-miR-6797-3p, hsa-miR-3685, hsa-miR-6769b-5p, hsa-miR-7977, hsa-miR-106a-5p, hsa-miR-5006-5p, hsa-miR-939-3p, hsa-miR-3118, hsa-miR-98-5p, hsa-miR-7108-5p, hsa-miR-6817-3p, hsa-miR-4671-3p, hsa-miR-548b-3p, hsa-miR-323b-3p, hsa-miR-520c-3p, hsa-miR-7113-5p, hsa-miR-29a-3p, hsa-miR-629-3p,
hsa-miR-6753-5p, hsa-miR-137-3p, hsa-miR-4486, hsa-miR-6081, hsa-miR-670-5p, hsa-miR-329-3p, hsa-miR-1185-1-3p, hsa-miR-7843-3p, hsa-miR-1262, hsa-miR-206, hsa-miR-4693-3p, hsa-miR-4688, hsa-miR-3189-3p, hsa-miR-600, hsa-miR-9-3p, hsa-miR-150-3p, hsa-miR-4307, hsa-miR-4658, hsa-miR-6878-5p, hsa-miR-7111-3p, hsa-miR-376a-2-5p, hsa-miR-381-3p, hsa-miR-1301-3p, hsa-miR-4803, hsa-miR-3196,
hsa-miR-552-5p, hsa-miR-301a-5p, hsa-miR-30a-3p, hsa-miR-5586-3p, hsa-miR-5003-3p, hsa-miR-4757-5p, hsa-miR-6885-3p, hsa-miR-1343-3p, hsa-miR-205-5p, hsa-miR-491-5p, hsa-miR-509-3-5p, hsa-miR-5589-3p, hsa-miR-122b-5p, hsa-miR-518e-5p, hsa-miR-454-3p, hsa-miR-3117-3p, hsa-miR-154-3p, hsa-miR-584-5p, hsa-miR-185-3p, hsa-miR-6819-3p, hsa-miR-1273h-3p, hsa-miR-5680, hsa-miR-199b-3p, hsa-miR-548ar-5p, hsa-miR-5691,
hsa-miR-6787-5p, hsa-miR-302e, hsa-miR-3162-3p, hsa-miR-514a-3p, hsa-miR-34a-3p, hsa-miR-4756-5p, hsa-miR-4420, hsa-miR-6890-3p, hsa-miR-3622b-3p, hsa-miR-4276, hsa-miR-188-3p, hsa-miR-34a-5p, hsa-miR-548n, hsa-miR-4271, hsa-miR-4775, hsa-miR-4270, hsa-miR-4493, hsa-miR-654-5p, hsa-miR-3606-3p, hsa-miR-519d-3p, hsa-miR-3622a-3p, hsa-miR-595, hsa-miR-5703, hsa-miR-7974, hsa-miR-6752-5p,
hsa-miR-5001-3p, hsa-miR-211-5p, hsa-miR-23a-5p, hsa-miR-1197, hsa-miR-5195-5p, hsa-miR-548ad-5p, hsa-miR-135b-5p, hsa-miR-657, hsa-miR-1226-3p, hsa-miR-133a-5p, hsa-miR-488-3p, hsa-miR-548h-3p, hsa-miR-181b-2-3p, hsa-miR-548ae-5p, hsa-miR-1255a, hsa-miR-4764-5p, hsa-miR-8089, hsa-miR-4659b-3p, hsa-miR-1915-3p, hsa-miR-4268, hsa-miR-1264, hsa-miR-140-5p, hsa-miR-6811-3p, hsa-miR-3167, hsa-miR-6881-5p,
hsa-miR-6774-5p, hsa-miR-216a-3p, hsa-miR-3916, hsa-miR-3680-3p, hsa-miR-6499-3p, hsa-miR-4733-3p, hsa-miR-451a, hsa-miR-197-5p, hsa-miR-548m, hsa-miR-7159-3p, hsa-miR-4682, hsa-miR-128-2-5p, hsa-miR-30d-3p, hsa-miR-3529-5p, hsa-miR-567, hsa-miR-224-3p, hsa-miR-485-5p, hsa-miR-1285-3p, hsa-miR-5100, hsa-miR-6754-5p, hsa-miR-4646-5p, hsa-miR-520f-5p, hsa-miR-626, hsa-miR-1255b-5p, hsa-miR-6511a-5p,
hsa-miR-6752-3p, hsa-miR-6794-3p, hsa-miR-6514-3p, hsa-miR-6791-3p, hsa-miR-302a-3p, hsa-miR-5193, hsa-miR-520e-3p, hsa-miR-627-5p, hsa-miR-4302, hsa-miR-3692-5p, hsa-miR-4684-3p, hsa-miR-30b-3p, hsa-miR-7155-5p, hsa-miR-617, hsa-miR-5579-5p, hsa-miR-564, hsa-miR-181a-5p, hsa-miR-6513-5p, hsa-miR-200a-5p, hsa-miR-218-1-3p, hsa-miR-6760-5p, hsa-miR-4525, hsa-miR-6867-3p, hsa-miR-4441, hsa-miR-452-3p,
hsa-miR-744-3p, hsa-miR-597-5p, hsa-miR-15a-3p, hsa-miR-6891-5p, hsa-miR-6754-3p, hsa-miR-1261, hsa-miR-221-3p, hsa-miR-624-3p, hsa-miR-4445-5p, hsa-miR-6817-5p, hsa-miR-324-3p, hsa-miR-7151-5p, hsa-miR-27a-5p, hsa-miR-6851-5p, hsa-miR-548e-5p, hsa-miR-3937, hsa-miR-6780a-5p, hsa-miR-6864-5p, hsa-miR-6799-5p, hsa-miR-887-5p, hsa-miR-197-3p, hsa-miR-215-5p, hsa-miR-658, hsa-miR-6506-5p, hsa-miR-328-5p,
hsa-miR-6822-5p, hsa-miR-7106-5p, hsa-miR-3158-3p, hsa-miR-6128, hsa-miR-5581-5p, hsa-miR-6735-5p, hsa-miR-548h-5p, hsa-miR-647, hsa-miR-1290, hsa-miR-23b-5p, hsa-miR-548ar-3p, hsa-miR-6833-3p, hsa-miR-650, hsa-miR-519c-3p, hsa-miR-4684-5p, hsa-miR-8055, hsa-miR-4514, hsa-miR-4755-5p, hsa-miR-6505-5p, hsa-miR-4726-5p, hsa-miR-4733-5p, hsa-miR-4262, hsa-miR-3679-3p, hsa-miR-486-3p, hsa-miR-4434,
hsa-miR-2113, hsa-miR-424-5p, hsa-miR-125a-3p, hsa-miR-4530, hsa-miR-367-5p, hsa-miR-520h, hsa-miR-6887-3p, hsa-miR-3691-5p, hsa-miR-6833-5p, hsa-miR-641, hsa-miR-129-5p, hsa-miR-3929, hsa-miR-27a-3p, hsa-miR-338-3p, hsa-miR-5704, hsa-miR-5582-3p, hsa-miR-6853-5p, hsa-miR-3664-5p, hsa-miR-708-3p, hsa-miR-4741, hsa-miR-522-3p, hsa-miR-6758-3p, hsa-miR-1825, hsa-miR-6879-5p, hsa-miR-138-2-3p,
hsa-miR-520a-3p, hsa-miR-6882-3p, hsa-miR-4735-3p, hsa-let-7a-3p, hsa-miR-6790-5p, hsa-miR-633, hsa-miR-9-5p, hsa-miR-299-5p, hsa-miR-15b-5p, hsa-miR-3934-5p, hsa-miR-4656, hsa-miR-136-3p, hsa-miR-6762-5p, hsa-miR-3173-3p, hsa-miR-6738-5p, hsa-miR-6786-5p, hsa-miR-3158-5p, hsa-miR-4685-5p, hsa-miR-7162-5p, hsa-miR-659-3p, hsa-miR-4289, hsa-miR-6888-5p, hsa-miR-4681, hsa-miR-330-5p, hsa-miR-4519,
hsa-miR-582-5p, hsa-miR-520b-3p, hsa-miR-3192-5p, hsa-miR-3159, hsa-miR-3620-5p, hsa-miR-363-3p, hsa-miR-203a-3p, hsa-miR-3126-5p, hsa-miR-31-3p, hsa-miR-5011-3p, hsa-miR-4731-5p, hsa-miR-6856-5p, hsa-miR-548at-3p, hsa-miR-3915, hsa-miR-6828-5p, hsa-miR-1305, hsa-miR-424-3p, hsa-miR-6806-3p, hsa-miR-4520-3p, hsa-miR-3188, hsa-miR-8053, hsa-miR-4446-5p, hsa-miR-181b-5p, hsa-miR-922, hsa-miR-651-5p,
hsa-miR-6807-5p, hsa-miR-6771-3p, hsa-miR-4537, hsa-miR-450a-1-3p, hsa-miR-30e-3p, hsa-miR-6126, hsa-miR-548z, hsa-miR-1321, hsa-miR-4694-5p, hsa-miR-4755-3p, hsa-miR-3665, hsa-miR-6820-3p, hsa-miR-544a, hsa-miR-3678-3p, hsa-miR-4719, hsa-miR-4643, hsa-miR-184, hsa-miR-6720-3p, hsa-miR-8073, hsa-miR-93-5p, hsa-miR-17-5p, hsa-miR-3150b-3p, hsa-miR-5787, hsa-miR-1178-5p, hsa-miR-4700-5p,
hsa-miR-4522, hsa-miR-103b, hsa-miR-5590-3p, hsa-miR-7844-5p, hsa-miR-6851-3p, hsa-miR-324-5p, hsa-miR-224-5p, hsa-miR-4481, hsa-miR-4691-3p, hsa-miR-6849-3p, hsa-miR-8079, hsa-miR-6892-3p, hsa-miR-92b-3p, hsa-miR-635, hsa-miR-6516-3p, hsa-miR-6849-5p, hsa-miR-6742-3p, hsa-miR-5197-5p, hsa-miR-619-5p, hsa-miR-146a-3p, hsa-miR-186-3p, hsa-miR-548i, hsa-miR-6827-5p, hsa-miR-1306-5p, hsa-miR-6821-3p,
hsa-miR-3155b, hsa-miR-4708-3p, hsa-miR-3689c, hsa-miR-510-5p, hsa-miR-4644, hsa-miR-4794, hsa-miR-2115-5p, hsa-miR-6510-5p, hsa-miR-548aq-5p, hsa-miR-4269, hsa-miR-4485-5p, hsa-miR-302b-5p, hsa-miR-4776-3p, hsa-miR-520d-3p, hsa-miR-6738-3p, hsa-miR-199b-5p, hsa-miR-644a, hsa-miR-1283, hsa-miR-1972, hsa-miR-5197-3p, hsa-miR-371a-5p, hsa-miR-592, hsa-miR-627-3p, hsa-miR-4645-5p, hsa-miR-1270,
hsa-miR-924, hsa-miR-375-3p, hsa-miR-6867-5p, hsa-miR-4470, hsa-miR-6134, hsa-miR-1296-3p, hsa-miR-6894-5p, hsa-miR-577, hsa-miR-6866-3p, hsa-miR-513a-3p, hsa-miR-1908-5p, hsa-miR-660-3p, hsa-miR-223-3p, hsa-miR-208a-5p, hsa-miR-25-3p, hsa-miR-8085, hsa-miR-4272, hsa-miR-6747-3p, hsa-miR-875-5p, hsa-miR-1253, hsa-miR-3681-5p, hsa-miR-6751-5p, hsa-miR-3675-3p, hsa-miR-605-5p, hsa-miR-4745-3p,
hsa-miR-297, hsa-miR-6887-5p, hsa-miR-95-5p, hsa-miR-6133, hsa-miR-4789-5p, hsa-miR-513c-3p, hsa-miR-6737-5p, hsa-miR-4675, hsa-miR-1298-3p, hsa-miR-298, hsa-miR-221-5p, hsa-miR-29b-3p, hsa-miR-4524b-3p, hsa-miR-373-3p, hsa-miR-19b-1-5p, hsa-miR-18a-3p, hsa-miR-548c-5p, hsa-miR-510-3p, hsa-miR-29c-3p, hsa-miR-6846-3p, hsa-miR-187-3p, hsa-miR-8062, hsa-miR-3944-5p, hsa-miR-6792-3p, hsa-let-7f-2-3p,
hsa-miR-3190-3p, hsa-miR-487a-3p, hsa-miR-1252-3p, hsa-miR-3619-5p, hsa-miR-4735-5p, hsa-miR-558, hsa-miR-1236-3p, hsa-miR-548c-3p, hsa-miR-211-3p, hsa-miR-24-3p, hsa-miR-2276-5p, hsa-miR-7110-3p, hsa-miR-4266, hsa-miR-4439, hsa-miR-4299, hsa-miR-6085, hsa-miR-6743-5p, hsa-miR-6072, hsa-miR-4447, hsa-miR-3187-5p, hsa-miR-503-3p, hsa-miR-106b-5p, hsa-miR-6131, hsa-miR-5189-3p, hsa-miR-3149,
hsa-miR-4712-3p, hsa-miR-301b-5p, hsa-miR-3144-3p, hsa-miR-7850-5p, hsa-miR-6877-3p, hsa-miR-135a-3p, hsa-miR-548u, hsa-miR-4722-5p, hsa-miR-584-3p, hsa-miR-6732-5p, hsa-miR-4529-5p, hsa-miR-6501-5p, hsa-miR-3936, hsa-miR-1468-3p, hsa-miR-4758-5p, hsa-miR-8485, hsa-miR-4697-5p, hsa-miR-5187-3p, hsa-miR-145-3p, hsa-miR-6716-5p, hsa-miR-586, hsa-miR-6792-5p, hsa-miR-6886-3p, hsa-miR-6739-5p, hsa-miR-3926,
hsa-miR-4650-3p, hsa-miR-2392, hsa-miR-1914-3p, hsa-miR-4511, hsa-miR-4474-3p, hsa-miR-29c-5p, hsa-miR-6884-5p, hsa-miR-377-5p, hsa-miR-5010-5p, hsa-miR-1273h-5p, hsa-miR-2682-3p, hsa-miR-5004-5p, hsa-miR-548ak, hsa-miR-6508-3p, hsa-miR-146b-5p, hsa-miR-431-5p, hsa-miR-548ap-5p, hsa-miR-6790-3p, hsa-miR-374a-5p, hsa-miR-3163, hsa-miR-6743-3p, hsa-miR-433-5p, hsa-miR-6736-3p, hsa-miR-518d-5p, hsa-miR-6837-3p,
hsa-miR-147a, hsa-miR-6760-3p, hsa-miR-8084, hsa-miR-6859-5p, hsa-miR-3185, hsa-miR-6750-5p, hsa-miR-3150a-3p, hsa-miR-516b-5p, hsa-miR-4662a-5p, hsa-miR-6733-3p, hsa-miR-548ap-3p, hsa-miR-4679, hsa-miR-4505, hsa-miR-6505-3p, hsa-miR-423-5p, hsa-miR-766-3p, hsa-miR-7158-5p, hsa-miR-6745, hsa-miR-193a-5p, hsa-miR-4324, hsa-miR-6771-5p, hsa-miR-4292, hsa-miR-6813-5p, hsa-miR-27b-5p, hsa-miR-2116-5p,
hsa-miR-519b-5p, hsa-miR-1228-3p, hsa-miR-4662a-3p, hsa-miR-1193, hsa-miR-125b-5p, hsa-let-7d-5p, hsa-miR-548aa, hsa-miR-6165, hsa-miR-6815-5p, hsa-miR-26b-5p, hsa-miR-4528, hsa-miR-636, hsa-miR-6853-3p, hsa-miR-1245b-3p, hsa-miR-1272, hsa-miR-3919, hsa-miR-8077, hsa-miR-3154, hsa-miR-4736, hsa-miR-580-5p, hsa-miR-550b-2-5p, hsa-miR-5011-5p, hsa-miR-645, hsa-miR-6132, hsa-miR-4660,
hsa-miR-509-5p, hsa-miR-4469, hsa-miR-3921, hsa-miR-7150, hsa-miR-451b, hsa-miR-5690, hsa-miR-541-5p, hsa-miR-1912-3p, hsa-miR-599, hsa-miR-449c-5p, hsa-miR-1260a, hsa-miR-3180-5p, hsa-miR-6772-3p, hsa-miR-3928-5p, hsa-miR-6829-5p, hsa-miR-335-5p, hsa-miR-6791-5p, hsa-miR-4640-5p, hsa-miR-621, hsa-miR-6845-3p, hsa-miR-300, hsa-miR-371b-3p, hsa-miR-133b, hsa-miR-302f, hsa-miR-2467-3p,
hsa-miR-5681a, hsa-miR-6800-3p, hsa-miR-302c-5p, hsa-miR-365b-3p, hsa-miR-6730-5p, hsa-miR-340-3p, hsa-miR-6781-5p, hsa-miR-4728-5p, hsa-miR-4778-3p, hsa-miR-10a-3p, hsa-miR-518a-5p, hsa-miR-27b-3p, hsa-miR-4538, hsa-miR-5692b, hsa-miR-106b-3p, hsa-miR-1291, hsa-miR-6816-5p, hsa-miR-23a-3p, hsa-miR-936, hsa-miR-6818-5p, hsa-miR-4764-3p, hsa-miR-764, hsa-miR-3123, hsa-miR-1910-3p, hsa-miR-7109-3p,
hsa-miR-548w, hsa-miR-3179, hsa-miR-548b-5p, hsa-miR-661, hsa-miR-655-5p, hsa-miR-4508, hsa-miR-6883-5p, hsa-miR-449b-3p, hsa-miR-526b-3p, hsa-miR-1295a, hsa-miR-938, hsa-miR-548aq-3p, hsa-miR-4731-3p, hsa-miR-519a-5p, hsa-miR-499b-5p, hsa-miR-532-3p, hsa-miR-296-5p, hsa-miR-3170, hsa-miR-371b-5p, hsa-miR-3688-5p, hsa-miR-155-3p, hsa-miR-4690-5p, hsa-miR-208b-5p, hsa-miR-542-3p, hsa-miR-373-5p,
hsa-miR-759, hsa-miR-548s, hsa-miR-7109-5p, hsa-miR-6090, hsa-miR-335-3p, hsa-miR-762, hsa-miR-4777-5p, hsa-miR-4632-3p, hsa-miR-1179, hsa-miR-5089-5p, hsa-miR-7113-3p, hsa-miR-6746-5p, hsa-miR-342-5p, hsa-miR-885-5p, hsa-miR-3613-3p, hsa-miR-5006-3p, hsa-miR-150-5p, hsa-miR-7110-5p, hsa-miR-4666a-3p, hsa-miR-4443, hsa-miR-4720-3p, hsa-miR-4774-5p, hsa-miR-4453, hsa-let-7f-1-3p, hsa-miR-4801,
hsa-miR-6734-5p, hsa-miR-18b-5p, hsa-miR-1323, hsa-miR-7156-5p, hsa-miR-494-3p, hsa-miR-6870-5p, hsa-miR-761, hsa-miR-4471, hsa-miR-625-5p, hsa-miR-4456, hsa-miR-6803-5p, hsa-miR-891a-3p, hsa-miR-6507-5p, hsa-miR-4657, hsa-miR-522-5p, hsa-miR-320a-3p, hsa-miR-5087, hsa-miR-4771, hsa-miR-16-2-3p, hsa-miR-145-5p, hsa-miR-648, hsa-miR-4294, hsa-miR-302a-5p, hsa-miR-5692a, hsa-miR-6852-3p,
hsa-miR-183-3p, hsa-miR-223-5p, hsa-miR-214-3p, hsa-miR-106a-3p, hsa-miR-345-5p, hsa-miR-4765, hsa-miR-3617-5p, hsa-miR-4297, hsa-miR-6511b-3p, hsa-miR-598-3p, hsa-miR-4721, hsa-miR-1233-5p, hsa-miR-744-5p, hsa-miR-4804-3p, hsa-miR-541-3p, hsa-miR-4632-5p, hsa-miR-4275, hsa-miR-3681-3p, hsa-miR-542-5p, hsa-miR-548aw, hsa-miR-411-5p, hsa-miR-4723-3p, hsa-miR-551b-3p, hsa-miR-181d-5p, hsa-miR-4512,
hsa-miR-204-3p, hsa-miR-7843-5p, hsa-miR-200b-3p, hsa-miR-7157-5p, hsa-miR-3160-3p, hsa-miR-4455, hsa-miR-6837-5p, hsa-miR-204-5p, hsa-miR-367-3p, hsa-miR-4310, hsa-miR-548az-5p, hsa-miR-765, hsa-miR-30a-5p, hsa-miR-374a-3p, hsa-miR-6809-5p, hsa-miR-511-3p, hsa-miR-4308, hsa-miR-518c-5p, hsa-miR-548j-5p, hsa-miR-423-3p, hsa-miR-2682-5p, hsa-miR-3910, hsa-miR-1295b-5p, hsa-miR-668-3p, hsa-miR-1200,
hsa-miR-6852-5p, hsa-miR-940, hsa-miR-196a-5p, hsa-miR-376c-5p, hsa-miR-4711-5p, hsa-miR-9500, hsa-miR-3116, hsa-miR-665, hsa-miR-3120-3p, hsa-miR-3671, hsa-miR-769-3p, hsa-miR-6875-5p, hsa-miR-196a-3p, hsa-miR-4517, hsa-miR-7847-3p, hsa-miR-6722-5p, hsa-miR-4639-5p, hsa-miR-1268b, hsa-miR-4651, hsa-miR-608, hsa-miR-4476, hsa-miR-670-3p, hsa-miR-6802-5p, hsa-miR-4488, hsa-miR-548ah-3p,
hsa-miR-193a-3p, hsa-miR-6813-3p, hsa-miR-3157-5p, hsa-miR-563, hsa-miR-5583-3p, hsa-miR-6839-3p, hsa-miR-559, hsa-miR-6747-5p, hsa-miR-100-5p, hsa-miR-1298-5p, hsa-miR-4429, hsa-miR-103a-2-5p, hsa-miR-597-3p, hsa-miR-32-5p, hsa-miR-6873-5p, hsa-miR-149-5p, hsa-miR-3122, hsa-miR-4448, hsa-miR-4261, hsa-miR-190a-3p, hsa-miR-6499-5p, hsa-miR-589-5p, hsa-miR-6746-3p, hsa-miR-3145-3p, hsa-miR-4687-3p,
hsa-miR-2114-5p, hsa-miR-2861, hsa-miR-429, hsa-miR-4325, hsa-miR-331-5p, hsa-miR-1257, hsa-miR-6854-3p, hsa-miR-3125, hsa-miR-3972, hsa-miR-200b-5p, hsa-miR-515-3p, hsa-miR-4516, hsa-miR-7112-3p, hsa-miR-4520-2-3p, hsa-miR-4295, hsa-miR-618, hsa-miR-379-5p, hsa-miR-146a-5p, hsa-miR-654-3p, hsa-miR-4768-3p, hsa-miR-489-3p, hsa-miR-4428, hsa-miR-6870-3p, hsa-miR-3180-3p, hsa-miR-6507-3p,
hsa-miR-502-5p, hsa-miR-943, hsa-miR-514a-5p, hsa-miR-4799-5p, hsa-miR-548ba, hsa-miR-6511a-3p, hsa-miR-4717-3p, hsa-miR-6748-5p, hsa-miR-1183, hsa-miR-6758-5p, hsa-miR-4649-3p, hsa-miR-143-3p, hsa-miR-4739, hsa-miR-3612, hsa-miR-491-3p, hsa-miR-1268a, hsa-miR-1-5p, hsa-miR-616-5p, hsa-miR-4264, hsa-miR-509-3p, hsa-miR-544b, hsa-miR-579-3p, hsa-miR-6749-3p, hsa-miR-6732-3p, hsa-miR-6769b-3p,
hsa-miR-545-3p, hsa-miR-4696, hsa-miR-5004-3p, hsa-miR-141-3p, hsa-miR-4763-3p, hsa-miR-6071, hsa-miR-4724-5p, hsa-miR-338-5p, hsa-miR-506-5p, hsa-miR-30c-1-3p, hsa-miR-3183, hsa-miR-6763-5p, hsa-miR-34c-5p, hsa-miR-3941, hsa-miR-8054, hsa-miR-671-5p, hsa-miR-6734-3p, hsa-miR-26a-5p, hsa-miR-519c-5p, hsa-miR-6848-5p, hsa-miR-4487, hsa-miR-5571-5p, hsa-let-7e-5p, hsa-miR-4797-3p, hsa-miR-4761-5p,
hsa-miR-299-3p, hsa-miR-193b-5p, hsa-miR-3184-5p, hsa-miR-5190, hsa-miR-380-5p, hsa-miR-6891-3p, hsa-miR-1237-5p, hsa-miR-4314, hsa-miR-195-3p, hsa-miR-6843-3p, hsa-miR-6805-3p, hsa-miR-6847-5p, hsa-miR-548x-5p, hsa-miR-6860, hsa-miR-663a, hsa-miR-6761-5p, hsa-let-7c-5p, hsa-miR-548ay-5p, hsa-miR-96-5p, hsa-miR-500b-3p, hsa-miR-369-3p, hsa-miR-519a-3p, hsa-miR-192-5p, hsa-miR-8068, hsa-miR-4267,
hsa-miR-4430, hsa-miR-483-3p, hsa-miR-548g-5p, hsa-miR-4672, hsa-miR-5010-3p, hsa-miR-16-5p, hsa-miR-520g-3p, hsa-miR-651-3p, hsa-miR-646, hsa-miR-6795-5p, hsa-miR-6785-5p, hsa-miR-873-5p, hsa-miR-548j-3p, hsa-miR-181a-2-3p, hsa-miR-2117, hsa-miR-550a-5p, hsa-miR-34b-5p, hsa-miR-4692, hsa-miR-4539, hsa-miR-2681-3p, hsa-miR-4680-3p, hsa-miR-486-5p, hsa-miR-33b-5p, hsa-miR-19a-3p, hsa-miR-3973,
hsa-miR-5000-5p, hsa-miR-548d-3p, hsa-miR-1286, hsa-miR-548aj-3p, hsa-miR-5195-3p, hsa-miR-3124-3p, hsa-let-7a-5p, hsa-miR-1285-5p, hsa-miR-6730-3p, hsa-miR-4723-5p, hsa-miR-6736-5p, hsa-miR-4769-3p, hsa-miR-142-3p, hsa-miR-20b-5p, hsa-miR-320c, hsa-miR-6509-3p, hsa-miR-656-3p, hsa-miR-1206, hsa-miR-3622b-5p, hsa-miR-4772-3p, hsa-miR-1297, hsa-miR-4677-5p, hsa-miR-4257, hsa-miR-6885-5p, hsa-miR-1538,
hsa-miR-1227-5p, hsa-miR-148b-3p, hsa-miR-3713, hsa-miR-4531, hsa-miR-4701-3p, hsa-miR-6509-5p, hsa-miR-133a-3p, hsa-miR-466, hsa-miR-127-5p, hsa-miR-8075, hsa-miR-377-3p, hsa-miR-3191-5p, hsa-miR-1227-3p, hsa-miR-4659a-3p, hsa-miR-3913-5p, hsa-miR-4284, hsa-miR-6776-5p, hsa-miR-519e-3p, hsa-miR-4491, hsa-miR-3190-5p, hsa-miR-3714, hsa-miR-6744-3p, hsa-miR-3659, hsa-miR-889-5p, hsa-miR-4665-3p,
hsa-miR-4432, hsa-miR-4691-5p, hsa-miR-6859-3p, hsa-miR-548a-5p, hsa-miR-649, hsa-miR-664a-5p, hsa-miR-212-3p, hsa-miR-3924, hsa-miR-8064, hsa-miR-6777-3p, hsa-miR-613, hsa-miR-587, hsa-miR-675-5p, hsa-miR-6778-3p, hsa-miR-4786-5p, hsa-miR-4666b, hsa-miR-548am-3p, hsa-miR-4306, hsa-miR-5186, hsa-miR-4793-5p, hsa-miR-6842-3p, hsa-miR-4705, hsa-miR-328-3p, hsa-miR-3140-3p, hsa-miR-1178-3p,
hsa-miR-548bb-3p, hsa-miR-500a-5p, hsa-miR-6765-3p, hsa-miR-585-3p, hsa-miR-8088, hsa-miR-3200-5p, hsa-miR-920, hsa-miR-4496, hsa-miR-7154-5p, hsa-miR-1271-3p, hsa-miR-1976, hsa-miR-6835-3p, hsa-miR-548k, hsa-miR-6816-3p, hsa-miR-1229-5p, hsa-miR-4422, hsa-miR-4698, hsa-miR-4778-5p, hsa-miR-3674, hsa-miR-1237-3p, hsa-miR-6882-5p, hsa-miR-302b-3p, hsa-miR-548ay-3p, hsa-miR-548aj-5p, hsa-miR-30b-5p,
hsa-miR-195-5p, hsa-miR-1180-5p, hsa-miR-4642, hsa-miR-1236-5p, hsa-miR-6830-5p, hsa-miR-576-3p, hsa-miR-4665-5p, hsa-miR-130a-5p, hsa-miR-615-3p, hsa-miR-6821-5p, hsa-miR-4791, hsa-miR-6828-3p, hsa-miR-376b-5p, hsa-miR-548t-3p, hsa-miR-6715b-5p, hsa-miR-4768-5p, hsa-miR-548ah-5p, hsa-miR-4695-5p, hsa-miR-516a-3p, hsa-miR-3119, hsa-miR-548ag, hsa-miR-1304-3p, hsa-miR-320b, hsa-miR-141-5p, hsa-miR-92a-2-5p,
hsa-miR-6079, hsa-miR-3175, hsa-miR-339-5p, hsa-miR-203b-3p, hsa-miR-5702, hsa-miR-548x-3p, hsa-miR-5589-5p, hsa-miR-8063, hsa-miR-6836-3p, hsa-miR-548y, hsa-miR-4501, hsa-miR-7160-5p, hsa-miR-548ac, hsa-miR-548t-5p, hsa-miR-337-3p, hsa-miR-3133, hsa-miR-6876-5p, hsa-miR-4492, hsa-miR-570-5p, hsa-miR-4533, hsa-miR-3117-5p, hsa-miR-4510, hsa-miR-5002-5p, hsa-miR-8059, hsa-miR-3646,
hsa-miR-124-3p, hsa-miR-30e-5p, hsa-miR-4436b-5p, hsa-miR-8081, hsa-miR-6877-5p, hsa-miR-483-5p, hsa-miR-1287-3p, hsa-miR-6844, hsa-miR-4635, hsa-miR-6515-3p, hsa-miR-4477a, hsa-miR-3663-5p, hsa-miR-6512-3p, hsa-miR-548e-3p, hsa-miR-4495, hsa-miR-1265, hsa-miR-3911, hsa-miR-3662, hsa-miR-376a-5p, hsa-miR-6762-3p, hsa-miR-6861-5p, hsa-miR-1207-5p, hsa-miR-203a-5p, hsa-miR-874-5p, hsa-miR-4750-3p,
hsa-miR-3129-5p, hsa-miR-379-3p, hsa-miR-571, hsa-miR-942-3p, hsa-miR-10a-5p, hsa-miR-374c-5p, hsa-miR-539-5p, hsa-miR-4255, hsa-miR-33a-5p, hsa-miR-570-3p, hsa-miR-503-5p, hsa-miR-4423-3p, hsa-miR-3201, hsa-miR-526a-5p, hsa-miR-3187-3p, hsa-miR-576-5p, hsa-miR-4503, hsa-miR-6515-5p, hsa-miR-937-3p, hsa-miR-21-5p, hsa-miR-1277-5p, hsa-miR-6783-5p, hsa-miR-6855-3p
